Organism: Drosophila melanogaster
Source: TransmiR v3, literature

Activated microRNAs (2):
- dme-mir-318: PMID 25786856
- dme-mir-994: PMID 25786856

microRNAs reported both ways (2):
- dme-mir-275: S2 cells, ChIP, Luciferase reporter assay; PMID 34155112
- dme-mir-305: S2 cells, ChIP, Luciferase reporter assay; PMID 34155112

Transcription factor: EcR (Ecdysone receptor)
